Structure: photoreceptor cell R8
Species: Drosophila melanogaster
Database: Alliance of Genome Resources curated wild-type expression
Description: Inner photoreceptor cell of the ommatidium whose rhabdomere is located proximally, directly below that of R7 (Wernet and Desplan, 2004). It has a single axon that extends through a single column of the lamina without making synapses and crosses the first optic chiasm to reach the medulla (Fischbach and Dittrich, 1989). It forms reciprocal inhibitory histaminergic synapses with the R8 photoreceptor of the same optic column (Schnaitmann et al., 2018), with a large proportion in the first optic chiasm (Kind et al., 2021). It is also cholinergic (Davis et al., 2020).
Identifier: FBbt:00004227
Synonyms: lamina receptor cell R8; R8
Parent terms: is a inner photoreceptor cell; is a adult cholinergic neuron
Child terms with annotated genes: dorsal margin photoreceptor cell R8 (4); rhabdomere R8 (3); photoreceptor cell R8 of yellow ommatidium (2); photoreceptor cell R8 of pale ommatidium (3)

Genes expressed here (53):
- Actbeta (Activin-beta): (adult stage, RNA in situ) PMID:18054857
- aos (argos): (third instar larval stage, in situ reporter) PMID:1606617
- Appl (beta amyloid protein precursor-like): (larval stage, protein expression) PMID:2125311
- ara (araucan): (adult stage, in situ reporter) PMID:18433293
- ato (atonal): (third instar larval stage, immunohistochemistry) PMID:12954721; (third instar larval stage, immunohistochemistry) PMID:22275119; 8 more
- Bgb (Big brother): (third instar larval stage, immunohistochemistry) PMID:11526071
- bif (bifocal): (third instar larval stage, immunohistochemistry) PMID:9271427
- boss (bride of sevenless): (pupal stage, immunohistochemistry) PMID:1857416; (third instar larval stage, protein expression) PMID:1857416
- caps (capricious): (pupal stage P6, immunohistochemistry) PMID:26987017; (pupal stage P6, in situ reporter) PMID:22794263; 6 more
- cdi (center divider): (prepupal stage, immunohistochemistry) PMID:17118962; (third instar larval stage, immunohistochemistry) PMID:17118962
- Cds (CDP-diacylglycerol synthase): (adult stage, western) PMID:7816135; (adult stage, in situ reporter) PMID:7816135
- CG14160 (uncharacterized protein): (pharate adult stage P8, in situ reporter) PMID:32285519; (third instar larval stage, in situ reporter) PMID:32285519
- chp (chaoptin): (pupal stage, RNA in situ) PMID:2143163; (larval stage, RNA in situ) PMID:2143163
- Cpn (Calphotin): (adult stage, immunohistochemistry) PMID:8094559; (adult stage, transcript expression) PMID:8094559
- crp (cropped): (adult stage, in situ reporter)
- cry (cryptochrome): (adult stage, immunohistochemistry) PMID:18399544
- da (daughterless): (larval stage, immunohistochemistry) PMID:7600969; (larval stage, immunohistochemistry) PMID:8873754
- Delta (delta): (third instar larval stage, immunohistochemistry) PMID:7619731
- dpr1 (defective proboscis extension response 1): (adult stage, in situ reporter) PMID:11978823
- elav (embryonic lethal abnormal vision): (adult stage, immunohistochemistry) PMID:1716300
- Fmr1 (Fragile X messenger ribonucleoprotein 1): (third instar larval stage, immunohistochemistry) PMID:12460546
- fra (frazzled): (pupal stage P6, immunohistochemistry) PMID:22794263; (pharate adult stage P8, immunohistochemistry) PMID:22794263; 1 more
- fz3 (frizzled 3): (late third instar larval stage, in situ reporter) PMID:10498678; (late third instar larval stage, RNA in situ) PMID:10498678
- gogo (golden goal): (third instar larval stage, RNA in situ) PMID:18341990; (pupal stage P6, immunohistochemistry) PMID:18341990
- HisCl1 (Histamine-gated chloride channel subunit 1): (adult stage, RNA in situ) PMID:30651542; (adult stage, in situ reporter) PMID:30651542
- klg (klingon): (pupal stage, RNA in situ) PMID:9043060
- mbl (muscleblind): (third instar larval stage, in situ reporter) PMID:30746474
- Mcm2 (Minichromosome maintenance 2): (third instar larval stage, in situ reporter) PMID:8798144
- PlexA (Plexin A): (third instar larval stage, immunohistochemistry) PMID:20826677
- pros (prospero): (pupal stage P5(i), immunohistochemistry) PMID:15302602; (prepupal stage P3, immunohistochemistry) PMID:15302602; 10 more
- Rh2 (Rhodopsin 2): (adult stage, northern) PMID:2936466
- Rh3 (Rhodopsin 3): (adult stage, protein expression) PMID:1403087
- Rh5 (Rhodopsin 5): (pupal stage, immunohistochemistry) PMID:23183823; (adult stage, immunohistochemistry) PMID:8982159; 5 more
- Rh6 (Rhodopsin 6): (adult stage, immunohistochemistry) PMID:16856177; (adult stage, immunohistochemistry) PMID:19949290; 5 more
- Rh7 (Rhodopsin 7): (adult stage, in situ reporter) PMID:28840790
- rho (rhomboid): (prepupal stage P4(ii), in situ reporter) PMID:1363086; (third instar larval stage, in situ reporter) PMID:7789267; 14 more
- ro (rough): (wandering third instar larval stage, immunohistochemistry) PMID:1974228
- robo3 (roundabout 3): (third instar larval stage, immunohistochemistry) PMID:21490297; (third instar larval stage, in situ reporter) PMID:21490297
- run (runt): (third instar larval stage, immunohistochemistry) PMID:11526071; (adult stage, immunohistochemistry) PMID:12118258
- S (Star): (third instar larval stage, RNA in situ) PMID:7924981
- salm (spalt major): (pharate adult stage P11(i), immunohistochemistry) PMID:15302602; (pupal stage, immunohistochemistry) PMID:15302602; 31 more
- sca (scabrous): (third instar larval stage, transcript expression) PMID:2125959; (third instar larval stage, protein expression) PMID:8622662; 8 more
- sens (senseless): (pharate adult stage P12, in situ reporter) PMID:23989952; (third instar larval stage, immunohistochemistry) PMID:17585897; 57 more
- seq (sequoia): (third instar larval stage, immunohistochemistry) PMID:18978776
- sina (seven in absentia): (pupal stage P7, immunohistochemistry) PMID:2146028
- sktl (skittles): (third instar larval stage, RNA in situ) PMID:9832529
- sNPF (short neuropeptide F precursor): (adult stage, in situ reporter) PMID:18803813
- Spred (Sprouty-related protein with EVH-1 domain): (third instar larval stage, in situ reporter) PMID:1363086; (third instar larval stage, in situ reporter) PMID:8798144
- stan (starry night): (third instar larval stage, immunohistochemistry) PMID:12754514
- t (tan): (adult stage, immunohistochemistry) PMID:17154266
- Trl (Trithorax-like): (pupal stage P6, immunohistochemistry) PMID:18033669; (pupal stage P7, immunohistochemistry) PMID:18033669
- uzip (unzipped): (pharate adult stage P8, in situ reporter) PMID:32285519; (third instar larval stage, in situ reporter) PMID:32285519
- waw (waclaw): (adult stage, in situ reporter) PMID:10781948

Further genes annotated to more specific terms (5):
melt, wts, Rh4, hth, Wnt4
